Organism: Homo sapiens
Source: miEAA, GO Annotations indirect mature

microRNAs (196):
hsa-let-7b-5p, hsa-let-7c-5p, hsa-miR-1-3p, hsa-miR-100-5p, hsa-miR-106a-5p, hsa-miR-106b-5p, hsa-miR-10a-5p, hsa-miR-1197, hsa-miR-122-5p, hsa-miR-1228-3p, hsa-miR-1234-3p, hsa-miR-1250-5p, hsa-miR-1272, hsa-miR-128-3p, hsa-miR-1281, hsa-miR-1289, hsa-miR-1299, hsa-miR-1322, hsa-miR-1468-3p, hsa-miR-148b-3p, hsa-miR-150-5p, hsa-miR-155-3p, hsa-miR-16-5p, hsa-miR-17-5p, hsa-miR-181a-2-3p,
hsa-miR-186-3p, hsa-miR-186-5p, hsa-miR-18a-5p, hsa-miR-190a-3p, hsa-miR-1911-3p, hsa-miR-192-5p, hsa-miR-193b-3p, hsa-miR-196a-3p, hsa-miR-196a-5p, hsa-miR-196b-5p, hsa-miR-197-3p, hsa-miR-19a-3p, hsa-miR-19b-3p, hsa-miR-203a-3p, hsa-miR-206, hsa-miR-20a-5p, hsa-miR-20b-5p, hsa-miR-211-5p, hsa-miR-212-3p, hsa-miR-218-5p, hsa-miR-23b-3p, hsa-miR-2467-3p, hsa-miR-26a-5p, hsa-miR-26b-5p, hsa-miR-27b-5p,
hsa-miR-302a-3p, hsa-miR-302b-3p, hsa-miR-302c-3p, hsa-miR-302d-3p, hsa-miR-302e, hsa-miR-30a-5p, hsa-miR-30d-5p, hsa-miR-3124-3p, hsa-miR-3155a, hsa-miR-3155b, hsa-miR-3160-5p, hsa-miR-3171, hsa-miR-3187-3p, hsa-miR-3199, hsa-miR-320a-3p, hsa-miR-323a-5p, hsa-miR-329-3p, hsa-miR-331-5p, hsa-miR-335-5p, hsa-miR-340-5p, hsa-miR-362-3p, hsa-miR-3646, hsa-miR-365a-5p, hsa-miR-365b-5p, hsa-miR-3682-5p,
hsa-miR-3685, hsa-miR-372-3p, hsa-miR-373-3p, hsa-miR-379-3p, hsa-miR-384, hsa-miR-3927-3p, hsa-miR-3941, hsa-miR-411-3p, hsa-miR-411-5p, hsa-miR-4257, hsa-miR-4286, hsa-miR-4435, hsa-miR-4436b-3p, hsa-miR-4438, hsa-miR-4453, hsa-miR-4514, hsa-miR-4524a-3p, hsa-miR-4524b-3p, hsa-miR-4538, hsa-miR-4632-5p, hsa-miR-4688, hsa-miR-4692, hsa-miR-4701-5p, hsa-miR-4707-3p, hsa-miR-4714-3p,
hsa-miR-4716-5p, hsa-miR-4719, hsa-miR-4724-5p, hsa-miR-4731-5p, hsa-miR-4742-3p, hsa-miR-4746-3p, hsa-miR-4755-3p, hsa-miR-4761-5p, hsa-miR-4768-5p, hsa-miR-4778-3p, hsa-miR-4781-3p, hsa-miR-4789-5p, hsa-miR-484, hsa-miR-4999-5p, hsa-miR-5003-5p, hsa-miR-5011-5p, hsa-miR-512-3p, hsa-miR-513b-3p, hsa-miR-515-5p, hsa-miR-519d-3p, hsa-miR-519d-5p, hsa-miR-519e-5p, hsa-miR-520a-3p, hsa-miR-520b-3p, hsa-miR-520c-3p,
hsa-miR-520d-3p, hsa-miR-520e-3p, hsa-miR-520g-3p, hsa-miR-520h, hsa-miR-526b-3p, hsa-miR-548aj-5p, hsa-miR-548au-3p, hsa-miR-548aw, hsa-miR-548f-5p, hsa-miR-548g-5p, hsa-miR-548s, hsa-miR-548x-5p, hsa-miR-5571-5p, hsa-miR-5580-3p, hsa-miR-5589-5p, hsa-miR-5681b, hsa-miR-5695, hsa-miR-586, hsa-miR-588, hsa-miR-603, hsa-miR-6079, hsa-miR-6124, hsa-miR-6128, hsa-miR-613, hsa-miR-629-3p,
hsa-miR-6504-3p, hsa-miR-6505-5p, hsa-miR-6509-5p, hsa-miR-651-3p, hsa-miR-6516-3p, hsa-miR-671-5p, hsa-miR-6735-5p, hsa-miR-6753-5p, hsa-miR-6757-3p, hsa-miR-6778-3p, hsa-miR-6795-3p, hsa-miR-6807-5p, hsa-miR-6817-3p, hsa-miR-6823-5p, hsa-miR-6826-3p, hsa-miR-6828-5p, hsa-miR-6831-5p, hsa-miR-6832-5p, hsa-miR-6833-3p, hsa-miR-6843-3p, hsa-miR-6845-3p, hsa-miR-6847-5p, hsa-miR-6848-3p, hsa-miR-6873-3p, hsa-miR-6875-3p,
hsa-miR-6879-5p, hsa-miR-7-1-3p, hsa-miR-7-5p, hsa-miR-7107-5p, hsa-miR-7110-3p, hsa-miR-7151-3p, hsa-miR-760, hsa-miR-7843-5p, hsa-miR-7850-5p, hsa-miR-8052, hsa-miR-8485, hsa-miR-875-3p, hsa-miR-9-5p, hsa-miR-922, hsa-miR-92a-3p, hsa-miR-93-3p, hsa-miR-93-5p, hsa-miR-935, hsa-miR-941, hsa-miR-942-5p, hsa-miR-99a-5p

microRNA set: intracellular potassium ion homeostasis (GO:0030007)
